Organism: Mus musculus (genes given as human orthologs)
Source: Harmonizome dataset Allen Brain Atlas Adult Mouse Brain Tissue Gene Expression Profiles
Set type: tissue
Association: gene-tissue associations by differential expression of gene across tissues
Measurement: gene expression by in situ hybridization

High expression (411):
MAOA, SLC6A2, OVGP1, SMAD9, DBH, PPP2R2D, CLEC12B, RLIM, PPEF1, S100A9, SEC23A, UGT1A6, MNX1, RAC3, USP34, SCGB3A1, CBFB, ATXN10, NMNAT1, EPB41L4A, EEF1E1, S100A13, LARP4, HCRTR1, JAG2,
CGREF1, SCRT2, SPX, PHF1, STBD1, HEATR5A, PRKAR2A, CACYBP, PCGF5, FIGNL1, CCT4, PANX1, SHISA5, VEGFD, METTL27, OSGIN2, HCFC1R1, RRAGA, TRIM7, USP9X, EYA2, ALG10, HM13, RAB33B, IGSF5,
TMED10, SLC35E3, SC5D, CIAPIN1, NT5C1A, ITPKC, METTL16, MKRN3, TGFBR2, C6orf163, NQO2, SYTL1, FEN1, KLHL38, UQCRFS1, HYPK, DOCK11, SNX30, S100A8, RPS27A, MRPL41, TCAIM, PSMC2, EIF1AX, CLK3,
LIPF, DNAJA3, MAST2, FNDC8, TMX3, ADPRM, TM9SF2, PDCL3, CLDN23, NPAS1, CREBRF, ITGA8, NAE1, PM20D1, RGS17, NPLOC4, PTOV1, DGUOK, RPA2, USP14, C1QBP, MCRIP1, SPATA33, IDH1, IFTAP,
EGFLAM, CEPT1, HSPE1, SCML4, MAP3K2, COPRS, FGFR1, NSDHL, H2BW2, IDI1, KIDINS220, PGM1, RPL13A, TTC23L, PCBD1, SLC10A4, CFL2, LRRC58, SAE1, SALL1, PMM1, FDFT1, ISM1, PFDN4, CHRNA1,
CCDC51, NSG1, WIPI2, SLC9B2, CYSRT1, MCAM, VAMP4, BCHE, MYO1E, ACADL, PIM2, GPI, S100A10, SAT2, NME2, PEG3, SARS1, SPACA3, FBXL2, C8orf58, PRKAR1A, DCUN1D5, SLC23A3, SERINC1, PLPP4,
SLC35G2, ADNP, TRAPPC4, PLEKHN1, PSME2, CFAP410, MRPL33, SARAF, RCAN3, KLHL9, OVCH2, SMG8, METTL4, LLGL1, COASY, TSPAN6, WNT2, STAB2, IRX4, GARIN5A, NAP1L5, E4F1, MYBPHL, COMMD9, FYTTD1,
FTO, SHLD1, TUBB3, LGALS2, PAFAH1B3, ATP5MF-PTCD1, MFN2, TMEFF1, AVL9, KRT34, IL12A, RABEP1, GSTO1, STX17, RAB2A, CACNA1B, PHOX2A, SFXN4, GPC5, AKR1B1, AMN1, BCAM, CASP9, GTF2E1, SUSD3,
NUB1, PTK6, TMEM252, TECTA, RABGAP1, SLC31A1, PRKN, FLT3LG, SEPTIN2, CYB561, PIEZO2, ARRB2, ARMC6, TYSND1, MOB4, MRPL9, TMEM117, NGFR, PGD, FANCM, XPO6, RPS18, ACP1, PLAA, PTRHD1,
RPS26, ENPP4, TNKS, ATP6V1G1, EEA1, NAGLU, SNCG, CASTOR2, DCAF5, MAP1LC3A, HSDL1, RPS11, PAIP2, PSMB9, RABAC1, ACSL1, SQLE, SLC7A1, TMEM132C, CPEB2, VPS29, ATRIP, TAF4, AMIGO3, GLRA2,
DMXL1, DRAP1, ZRANB3, AS3MT, EIF3K, SMG6, PCDHGC4, C5orf15, BATF, TECR, ZNF329, RNF34, DMGDH, MRGPRE, SCOC, KCNJ1, MOAP1, EBPL, ORC4, TMA7, TMED3, DPM2, USP39, ARMCX6, PLIN2,
HPSE, SRP72, RIT2, DMRTA1, PPP2R2A, TSPAN12, CCDC158, SGCB, IHH, SNX10, UBE2V2, B3GAT3, MINAR2, LRSAM1, SRP14, LIMS1, TRIM23, SSR2, GHDC, MVD, BEAN1, CRIP3, ACACA, SLC35A3, ODR4,
TMEM8B, RBM3, CAPN15, PAIP1, SPECC1L, NDUFC1, PDIA6, CALCR, MIEF1, AKR1C3, SLC1A4, PTBP2, COA3, CALCB, IREB2, SCO1, CSTA, FAM185A, CORO2A, DHX36, TTC9C, KIF3A, PLXNA1, GMPPA, TAS2R60,
UHMK1, EIF4A2, LRRC24, REEP1, BBS5, ZNF367, ZCCHC2, YBX2, UBFD1, BSDC1, MRPL43, ANGPT4, ITPKB, GRK4, TMCO6, FABP1, ACLY, CDS2, EMX2, EYA3, APBA1, ATIC, MARCHF8, CRPPA, RBMS3,
STOX2, DRG1, ITFG2, PXMP2, HK1, TMX4, COPS3, EHD4, TAF15, C8orf82, TMEM50A, ASB1, MOSPD2, GTSE1, MIF, TSR2, PGPEP1L, MSMO1, ADGRF3, UNKL, SREBF2, CEP170B, RNF19A, EMB, USP5,
TUBGCP4, OSTN, MRPS7, PCDH10, PTPN23, RAB39B, PEG10, TRIM36, CDV3, CAND1, MUS81, RRM2B, DEGS1, ETF1, PSD4, GSDME, CAMSAP1, PMVK, STON2, AP3B2, ATP5IF1, LIN52, OVOS2P, C14orf119, OXSR1,
PTGR2, UBE2U, BBS4, CDA, AGAP1, SP1, RNF152, TMEM61, CAMP, USP20, SRP54

Low expression (270):
MPZL2, ZSCAN20, CXCL13, LYG1, IL34, SLC44A3, IL2RB, MED7, CINP, FRZB, AP4M1, COL22A1, HIVEP2, KRT15, SLC66A1, RETN, MBL2, HABP2, CNGA1, C19orf25, ATF7IP2, ZMAT5, PTPN7, GPAT2, SUSD6,
REG3G, DCTPP1, PRSS23, TERB1, SVBP, GRAP2, HOXC12, EGFL6, VPS16, XRCC2, OR11L1, MYBPC2, CCL2, PKN2, CLCA1, COA8, VASH1, HLF, POU4F3, ITM2B, RYR1, BNIP2, TICAM1, HS1BP3, EEFSEC,
ZNF613, LTF, TRIB3, GTF2E2, ACOT8, ZNF346, DLGAP1, FLI1, ASB6, ZNF267, FOXH1, AP5M1, MAB21L3, SENP3, CTNND1, VIL1, SNED1, ALX1, SEC63, COLEC12, HGFAC, ZDHHC6, DUOXA1, C19orf67, FMO1,
HK3, SMTN, CRP, AQP7, CTC1, SORT1, WIPF1, L3MBTL3, DCXR, GIN1, RSPO4, PLSCR1, EEPD1, ANGPT2, RSPO3, PDGFD, IL18, PIERCE2, CPA1, RBM39, PPP1R9B, PARP9, MKLN1, SYNGR4, GNGT1,
ISX, AUP1, DERL2, RIN2, OCIAD2, CXCL10, CD320, FGF5, TLR6, TAS2R40, OTOA, CRY2, SLC35D4, RMND1, PLPP2, EDDM3B, SPMIP3, SH3BP1, TMEM181, ZCCHC24, C1orf54, INMT, KCNH6, PIK3R1, LRRC25,
TTC8, MKI67, CLIC5, LRR1, SMYD1, UGT1A3, MUC15, LAIR1, SLC47A1, TMEM245, GSC, NOP16, NLRX1, RP1L1, PELI1, NEMP1, PLXNC1, SPMIP5, RASAL2, RBM19, UGT2B10, FANCD2, ABTB2, CYB5R2, CTDSP1,
SLC1A2, CCN2, SERTAD3, OR4E2, HES5, EHD2, UBE2W, OR51D1, CBLC, PPEF2, CCN4, EFCAB6, KMO, TMPRSS11F, PAN3, SLC9A1, RINT1, DOK3, PNMT, DPT, CD96, LPAR3, DNAJB11, FBXO6, ICAM2,
CRIPTO, CIAO3, TAS2R13, TMEM144, ZNF507, CCNG1, MFAP2, FXYD5, WDR36, POLR3G, HSD3B7, TCTN2, NAA20, CES3, FOXL1, SLC14A2, TOR4A, CLPSL2, POMK, NHP2, ZNF623, TAS2R46, OR10P1, MELTF, MCM3,
SSH2, SLC35E2B, STMND1, WNK2, CSNK2A1, ZDHHC23, MDFIC, GBP7, CCHCR1, MMP21, POU4F2, SURF6, BCL7C, USP42, PRELID2, DCDC2, FGD2, LECT2, LAMC1, FJX1, C2, TNFAIP2, OSBPL6, GABRA5, CCK,
AADAT, KLHL10, WBP2NL, SCGB3A2, TMT1B, RAB8B, SLC6A6, TCL1A, SFXN5, OPRD1, RCN3, NINJ2, TKTL2, IQCK, SLC9B1, PARP10, RAD54B, CCNB1, WNT9A, ISLR, ZBTB33, TMEM258, RAB27A, CA8, CD5,
STC1, UQCC6, PLEKHG6, FGFBP3, PLA2G15, TAAR6, FBXO8, OR51B6, DHRS11, ALPI, PLEKHG5, TENT5D, MPG, SLC12A4, CLDN6, CD37, RASGRP4, NFYB, PIPOX, TXLNB

Gene set: periventricular stratum of r1BL
